ZNF518B (zinc finger protein 518B)
Homo sapiens, DoRothEA, low-confidence levels D and E

Confidence scale: A (highest, curated) to E (lowest, predicted from motifs or co-expression)

Confidence E, positive mode of regulation (254):
ADNP, ADO, AIDA, ANKRD40, ANO6, AP5M1, APC, ARF5, ARHGAP35, ARHGAP5, ARL14EP, ASH1L, ASNSD1, ASXL2, ATMIN, ATRX, ATXN1L, ATXN7L3B, BAG5, BAZ1B, BBX, BLTP2, BMI1, BMPR2, C5orf24,
C6orf120, CALU, CBL, CBLL1, CENPBD1P, CEP104, CGRRF1, CLASP1, CLOCK, CNIH1, CNOT7, CPD, CRK, CSDE1, CTR9, CUL1, DCAF10, DCAF7, DCUN1D1, DDX52, DDX6, DENND5B, DNAJC16, DNAJC21, DOCK11,
DPH3, E2F6, EFCAB14, EFR3A, EIF4G2, EIF5, EIF5A2, ERC1, EXOC5, EXOC8, FAM120A, FAM13B, FAM168B, FAM20B, FASTKD5, FBXO28, FBXO30, FBXO45, FBXW11, FYTTD1, G3BP2, GJC1, GNE, GNPNAT1, GOLGA7,
GSPT2, GTF3C4, HMGN4, HSD17B8, HUWE1, ICE1, IPO11, IPO5, IPO7, KCTD20, KIAA1143, KIF5B, KLHL42, KPNA4, KTN1, LBR, LIG4, LLPH, LPGAT1, LSM14A, LZIC, MAN1A2, MAP10, MATCAP2, MCFD2,
MED1, MFAP3, MGA, MGAT5, MIA3, MMGT1, MORC2, MORF4L1, MSANTD4, MTDH, MTF1, MTMR9, MTPN, MTRF1L, MYCBP2, MYO9A, NAA30, NAA50, NCKAP1, NETO2, NFATC3, NIPA2, NKAPL, NSD1, NSMCE3,
OSBPL11, OSBPL1A, OSTM1, PAK2, PBRM1, PCM1, PDCL, PDE12, PHAX, PHF20, PNMA1, PPARA, PRDM4, PRKCI, PURB, QNG1, RAB29, RAB3GAP1, RALGAPB, RANBP2, RANBP6, RAP1A, RBMXL1, RBSN, RC3H2,
REEP3, RERE, REST, RNF139, RNF41, ROCK2, RPL7L1, RPS6KC1, RTL6, SACM1L, SACS, SAP30L, SBNO1, SEC23A, SEC62, SEPHS2, SETD3, SGMS1, SHOC2, SIKE1, SLAIN2, SLC30A5, SMARCA5, SMCR8, SMIM13,
SNAP23, SNX19, SOCS6, SON, SOS2, SPART, SPIRE1, SPTY2D1, STARD7, TAB2, TCF12, TEAD1, TGOLN2, THAP1, THRB, THUMPD1, TIGAR, TMED5, TMEM184C, TMEM245, TMEM64, TOPORS, TOR1AIP2, TRAK2, TRAPPC6A,
TRIM37, TRIM44, TRIP12, TSHZ3, TSPYL5, TYW3, UBE3C, UBQLN2, UBXN2A, UBXN2B, UNC119B, USF3, USP1, USP27X, USP34, USP38, USP47, USP9X, UTP14C, VCPIP1, VEZF1, VTI1B, WDR82, WNK1, WWP1,
YES1, YY1, ZBTB1, ZBTB38, ZBTB39, ZBTB6, ZC3H13, ZFP1, ZFP3, ZFP91, ZFP92, ZFR, ZFYVE9, ZHX1, ZMYND11, ZNF106, ZNF134, ZNF154, ZNF189, ZNF229, ZNF275, ZNF281, ZNF354A, ZNF41, ZNF614,
ZNF639, ZNF792, ZNF845, ZRANB1
